catecholaminergic polymorphic ventricular tachycardia 2
Mus musculus, Rat Genome Database disease ontology annotations

A catecholaminergic polymorphic ventricular tachycardia that is characterized by autosomal recessive inheritance and has material basis in homozygous or compound heterozygous mutation in the CASQ2 gene on chromosome 1p13.

Identifier: DOID:0060676
Synonyms: CPVT2; CVPT2; ventricular tachycardia, stress-induced polymorphic 2; VTSIP2
Parent terms: is a catecholaminergic polymorphic ventricular tachycardia
Evidence codes: IAGP association of genotype and phenotype; ISO sequence orthology

Genes annotated directly (2):
- Casq2 (calsequestrin 2): IAGP from MouseDO; ISO from OMIM; ISO from ClinVar PMID:12386154
- Ryr2 (ryanodine receptor 2, cardiac): ISO from ClinVar
